microRNA set: tyrosine binding (GO:0072545)
Species: Homo sapiens
Database: miEAA, GO Annotations indirect mature

microRNAs (13):
hsa-let-7f-5p, hsa-miR-129-5p, hsa-miR-148b-3p, hsa-miR-149-5p, hsa-miR-16-5p, hsa-miR-3672, hsa-miR-3680-5p, hsa-miR-4524a-3p, hsa-miR-4797-5p, hsa-miR-4999-3p, hsa-miR-6794-3p, hsa-miR-6864-3p, hsa-miR-8055
